GO term: cellular response to interleukin-1
Species: Canis lupus familiaris
Database: Gene Ontology annotations
Description: Any process that results in a change in state or activity of a cell (in terms of movement, secretion, enzyme production, gene expression, etc.) as a result of an interleukin-1 stimulus.
Identifier: GO:0071347
Synonyms: cellular response to IL-1
Parent terms: is a response to interleukin-1; is a cellular response to cytokine stimulus
Child terms with annotated genes: interleukin-1-mediated signaling pathway (14)
Aspect: biological process
Evidence codes: IEA electronic annotation

Genes annotated directly: involved in, IEA (17):
- ADAMTS12 (ADAM metallopeptidase with thrombospondin type 1 motif 12)
- MAPK13 (mitogen-activated protein kinase 13)
- MYLK3 (myosin light chain kinase 3)
- RELA (RELA proto-oncogene, NF-kB subunit)
- CACTIN (cactin, spliceosome C complex subunit)
- USP10 (ubiquitin specific peptidase 10)
- NR1D1 (nuclear receptor subfamily 1 group D member 1)
- GBP1 (guanylate binding protein 1)
- CXCL8 (C-X-C motif chemokine ligand 8)
- SFRP1 (secreted frizzled related protein 1)
- ANKRD1 (ankyrin repeat domain 1)
- PYCARD (PYD and CARD domain containing)
- DAB2IP (DAB2 interacting protein)
- HIF1A (hypoxia inducible factor 1 subunit alpha)
- TANK (TRAF family member associated NFKB activator)
- HAS2 (hyaluronan synthase 2)
- NKX3-1 (NK3 homeobox 1)

Further genes annotated to more specific terms (13):
- TRAF6 (TNF receptor associated factor 6)
- ST18 (ST18 C2H2C-type zinc finger transcription factor)
- IRAK2 (interleukin 1 receptor associated kinase 2)
- IL1R1 (interleukin 1 receptor type 1)
- NFKBIA (NFKB inhibitor alpha)
- IL1RAP (interleukin 1 receptor accessory protein)
- TNIP2 (TNFAIP3 interacting protein 2)
- IL1B (interleukin 1 beta)
- IKBKB (inhibitor of nuclear factor kappa B kinase subunit beta)
- IRAK1 (interleukin 1 receptor associated kinase 1)
- RPS6KA5 (ribosomal protein S6 kinase A5)
- MYD88 (MYD88 innate immune signal transduction adaptor)
- EGR1 (early growth response 1)
